# mRNA 3'-end processing by stem-loop binding and cleavage

Organism: Xenopus laevis
Source: Gene Ontology annotations
Aspect: biological process
Evidence codes: IEA electronic annotation

Any mRNA 3'-end processing that involves the binding to and cleavage of a stem-loop structure. For example, histone mRNAs contain a highly conserved stem-loop sequence at the 3' end of the mRNA with a 6 base pairs (bp) stem and a 4-nt loop. The mRNA is cleaved between these two elements, after the fourth or fifth nucleotide, which is typically an adenosine.

Genes annotated directly: acts upstream of or within, IEA (4):
- cpsf2.L (cleavage and polyadenylation specific factor 2 L homeolog)
- cpsf2.S (cleavage and polyadenylation specific factor 2 S homeolog)
- cpsf3.L (cleavage and polyadenylation specific factor 3 L homeolog)
- cpsf3.S (cleavage and polyadenylation specific factor 3 S homeolog)

Identifier: GO:0006398
Parent terms: is a histone mRNA metabolic process; is a mRNA 3'-end processing
